regulation of establishment or maintenance of bipolar cell polarity regulating cell shape
Candida parapsilosis CDC317, Gene Ontology annotations

Any process that modulates the frequency, rate or extent of establishment or maintenance of bipolar cell polarity regulating cell shape.

Identifier: GO:2000100
Parent terms: is a regulation of establishment or maintenance of bipolar cell polarity; is a regulation of establishment or maintenance of cell polarity regulating cell shape
Regulates: regulates establishment or maintenance of bipolar cell polarity regulating cell shape
Child terms with annotated genes: regulation of establishment of bipolar cell polarity regulating cell shape (1); positive regulation of establishment or maintenance of bipolar cell polarity regulating cell shape (4)
Aspect: biological process
Evidence codes: IEA electronic annotation

Genes annotated directly: acts upstream of or within, IEA (4):
- CPAR2_108840 (putative serine/threonine protein kinase)
- CAS4 (Cas4p)
- MOB2 (Mob2p)
- CBK1 (serine/threonine protein kinase)

Further genes annotated to more specific terms (3):
SOG2, CKA1, CST20
